# natural killer cell activation

Organism: Bos taurus
Source: Gene Ontology annotations
Aspect: biological process
Evidence codes: IEA electronic annotation; ISS sequence or structural similarity

The change in morphology and behavior of a natural killer cell in response to a cytokine, chemokine, cellular ligand, or soluble factor.

Genes annotated directly (2):
- IL12B (interleukin 12B): involved in, IEA; ISS PMID:1673147
- IL12A (interleukin 12A): involved in, ISS PMID:1673147

Genes annotated directly: involved in, IEA (8):
- BAG6 (BAG cochaperone 6)
- CD244 (CD244 molecule)
- FYN (FYN proto-oncogene, Src family tyrosine kinase)
- KLRK1 (killer cell lectin like receptor K1)
- NFKBIZ (NFKB inhibitor zeta)
- PRDX1 (peroxiredoxin 1)
- RASGRP1 (RAS guanyl releasing protein 1)
- VAV1 (vav guanine nucleotide exchange factor 1)

Further genes annotated to more specific terms (38):
- NKG7 (natural killer cell granule protein 7)
- LOC784525 (interferon beta-2)
- ELF4 (E74 like ETS transcription factor 4)
- IFN-TAU (interferon-tau-like)
- A0A3Q1LPD3
- P07348
- CORO1A (coronin 1A)
- IFNB1 (interferon, beta 1, fibroblast)
- IFNT2 (interferon tau)
- RABL3 (RAB, member of RAS oncogene family like 3)
- IFNB3 (interferon, beta 3)
- IFNAG (interferon alpha G)
- LOC523244 (interferon alpha-B-like)
- STAT5B (signal transducer and activator of transcription 5B)
- LOC781948 (interferon omega-1)
- STAT5A (signal transducer and activator of transcription 5A)
- LOC132345931 (interferon alpha-H-like)
- INFAF (interferon alpha F)
- NFIL3 (nuclear factor, interleukin 3 regulated)
- PBX1 (PBX homeobox 1)
- LOC523509 (interferon omega-1)
- IFNAD (interferon-alpha-D)
- IFNAB (interferon-alpha-B)
- IFNB2
- EMP2 (epithelial membrane protein 2)
- LOC783912 (interferon alpha-H)
- PTPRC (protein tyrosine phosphatase receptor type C)
- IFNE (interferon epsilon)
- LOC112445660 (interferon tau-1)
- IFNT3 (interferon tau-3)
- LOC112447878 (interferon beta-3)
- IFNW1 (interferon, omega 1)
- IFNAH (interferon alpha H)
- IFNAA (interferon alpha-A)
- IFNAC (IFN-alpha C)
- LOC618947 (interferon alpha-B-like)
- IFN-tau-c1 (interferon tau c1)
- IFNK (interferon kappa)

Identifier: GO:0030101
Synonyms: NK cell activation
Parent terms: is a lymphocyte activation
Child terms with annotated genes: natural killer cell differentiation (6); natural killer cell proliferation (2); natural killer cell activation involved in immune response (31)
